# short-rib thoracic dysplasia 9 with or without polydactyly

Organism: Rattus norvegicus
Source: Rat Genome Database disease ontology annotations
Evidence codes: ISO sequence orthology; ISS sequence or structural similarity

An asphyxiating thoracic dystrophy that has material basis in homozygous or compound heterozygous mutation in the IFT140 gene on chromosome 16p13.

Genes annotated directly (2):
- Ift140 (intraflagellar transport 140): ISO from OMIM; ISO from ClinVar PMID:16199547; ISS from MouseDO
- Wdr19 (WD repeat domain 19): ISO from ClinVar PMID:25741868

Identifier: DOID:0110097
Synonyms: conorenal dysplasia; conorenal syndrome; Mainzer-Saldino chondrodysplasia; Mainzer-Saldino disease; Mainzer-Saldino syndrome; MZSDS
Parent terms: is a asphyxiating thoracic dystrophy; is a autosomal recessive disease; is a cerebellar ataxia; is a retinitis pigmentosa
